Relations of Homo sapiens IFNG in MSigDB transcription factor motif sets, through Pathway Commons

IFNG has its expression controlled by HLF; NFIL3; PITX2; RUNX1 [PMID 9603733, 10802665, 16038020, 16293671, 17377532, 19001140]; RUNX2.